ACTL6A (Homo sapiens): relations recorded in curated interaction databases

ACTL6A interacts with ACTA1 (HPRD) [PMID 11780067]; ACTB (BioGRID/HPRD) [PMID 9845365, 11078522, 12963728, 14966270, 35271311, 35831314]; ACTC1 (BioGRID) [PMID 30890647]; ACTG1 (BioGRID) [PMID 35271311, 35831314]; ACTR5 (IntAct/BioGRID/HPRD) [PMID 16230350, 17721549, 26496610, 35831314]; ACTR6 (IntAct/BioGRID/HPRD) [PMID 15647280, 16230350, 35831314]; ACTR8 (IntAct/BioGRID/HPRD) [PMID 16230350, 17721549]; ANP32E (IntAct) [PMID 24463511]; APEX1 (BioGRID) [PMID 28986522]; AR (IntAct/BioGRID) [PMID 33640491, 34585037, 35785414]; ARC (HPRD) [PMID 11780067]; ARHGAP26 (IntAct/BioGRID) [PMID 32203420]; ARHGDIA (BioGRID/HPRD) [PMID 16169070]; ARID1A (IntAct/BioGRID/HPRD) [PMID 12665591, 12837248, 22939629, 24981860, 34591612, 35271311 and 1 more]; ARID1B (BioGRID) [PMID 22939629, 24981860, 35831314]; ARID2 (BioGRID) [PMID 24981860, 35831314]; ARID4B (BioGRID) [PMID 35831314]; ARIH2 (BioGRID) [PMID 31253590]; ATG16L1 (BioGRID) [PMID 30196744]; BANF1 (BioGRID) [PMID 19759913]; BAP1 (BioGRID) [PMID 35446349]; BAZ1B (BioGRID/HPRD) [PMID 12837248, 35831314]; BCL7A (IntAct/BioGRID) [PMID 24981860, 28514442, 33961781]; BCL7B (BioGRID) [PMID 24981860]; BCL7C (IntAct/BioGRID) [PMID 18809673, 24981860, 28514442, 33961781].
ACTL6A interacts with BICRA (BioGRID) [PMID 24981860, 29374058]; BICRAL (BioGRID) [PMID 29374058]; BIRC3 (BioGRID) [PMID 30948266]; BMI1 (IntAct/BioGRID) [PMID 24457600, 34316702]; BRD2 (BioGRID) [PMID 30554943, 31753913]; BRD3 (BioGRID) [PMID 30554943]; BRD4 (BioGRID) [PMID 30554943]; BRD7 (BioGRID) [PMID 24981860, 30940648, 35831314]; BRD8 (IntAct/BioGRID/HPRD) [PMID 12963728, 14966270, 15647280, 16230350, 31753913, 35831314]; BRD9 (BioGRID) [PMID 24981860, 31753913]; BRDT (BioGRID) [PMID 30554943]; CAND1 (IntAct/BioGRID) [PMID 21145461]; CAPZB (BioGRID) [PMID 35271311]; CBX1 (BioGRID) [PMID 35271311]; CBX5 (IntAct/BioGRID) [PMID 20562864]; CCNF (BioGRID) [PMID 36114006]; CCT2 (IntAct/BioGRID) [PMID 26186194, 28514442, 33961781, 35271311]; CCT3 (IntAct/BioGRID) [PMID 26186194, 28514442]; CCT4 (BioGRID) [PMID 26186194]; CCT6A (IntAct/BioGRID) [PMID 26186194, 28514442]; CCT6B (IntAct/BioGRID) [PMID 26186194, 28514442, 33961781]; CCT7 (BioGRID) [PMID 26186194]; CDC34 (BioGRID) [PMID 29564676]; CDC5L (IntAct) [PMID 20467437]; CDCA5 (BioGRID) [PMID 31010829].
ACTL6A interacts with CDK2 (BioGRID) [PMID 21699904]; CDK9 (BioGRID) [PMID 21699904]; CFTR (IntAct) [PMID 31324722]; CHAF1A (BioGRID/HPRD) [PMID 12837248, 35831314]; CHD4 (BioGRID) [PMID 35831314]; CHMP4C (BioGRID) [PMID 31586073]; CIC (BioGRID) [PMID 29844126]; CIT (BioGRID) [PMID 31586073]; CKAP5 (BioGRID) [PMID 35831314]; CSNK2B (BioGRID) [PMID 35271311]; CTNNB1 (BioGRID) [PMID 27684187]; CUL3 (IntAct/BioGRID) [PMID 21145461, 35563538]; CYB5R3 (IntAct/BioGRID) [PMID 26186194, 28514442]; DDIT3 (BioGRID) [PMID 30962207]; DDRGK1 (BioGRID) [PMID 26186194]; DEK (BioGRID) [PMID 35831314]; DLST (IntAct/BioGRID) [PMID 29128334]; DMAP1 (IntAct/BioGRID/HPRD) [PMID 12963728, 14966270, 15647280, 16230350, 29028833, 33961781 and 1 more]; DOT1L (BioGRID) [PMID 35850772]; DPF1 (BioGRID) [PMID 24981860, 33961781]; DPF2 (IntAct/BioGRID) [PMID 24981860, 26186194, 28514442, 28533407, 29374058, 33961781 and 1 more]; DPF3 (IntAct/BioGRID) [PMID 18765789, 24981860, 26186194, 28514442, 33961781, 35945219]; DUX4 (BioGRID) [PMID 26816005]; EP300 (BioGRID) [PMID 30110629]; EP400 (IntAct/BioGRID/HPRD) [PMID 11509179, 12963728, 14966270, 15647280, 16230350, 29028833].
ACTL6A interacts with EPC1 (IntAct/BioGRID/HPRD) [PMID 12963728, 14966270, 15647280, 16230350, 27153538]; EPC2 (IntAct/HPRD) [PMID 14966270, 15647280]; ESR2 (BioGRID) [PMID 29509190]; ETF1 (BioGRID) [PMID 26186194]; EWSR1 (IntAct/BioGRID/HPRD) [PMID 16189514]; FANCD2 (BioGRID) [PMID 31180492]; FBXO6 (BioGRID) [PMID 22268729]; FBXW7 (BioGRID) [PMID 33658012, 36159747]; FEN1 (IntAct/BioGRID) [PMID 28514442, 33961781]; FLI1 (BioGRID) [PMID 30962207]; FLII (BioGRID/HPRD) [PMID 14966289, 19720835]; FNDC3A (BioGRID) [PMID 32963011]; FOXN1 (IntAct/BioGRID) [PMID 25609649]; FOXO6 (IntAct/BioGRID) [PMID 25609649]; FOXR1 (IntAct/BioGRID) [PMID 25609649]; GATA2 (IntAct/BioGRID) [PMID 35140242]; GATA4 (BioGRID) [PMID 35182466]; GATAD2B (BioGRID) [PMID 35831314]; GRB2 (BioGRID) [PMID 19380743]; GTF2A1 (HPRD) [PMID 11780067]; GTF2B (HPRD) [PMID 11780067]; GTF2E1 (HPRD) [PMID 11780067]; GTF2E2 (HPRD) [PMID 11780067]; GTF2F1 (HPRD) [PMID 11780067]; GTF2H4 (HPRD) [PMID 11780067].
ACTL6A interacts with H2AZ1 (IntAct/BioGRID) [PMID 17721549, 22467210, 24463511, 33961781, 35271311]; H2BC1 (IntAct/BioGRID) [PMID 26186194, 28514442, 33961781]; H2BC10 (BioGRID) [PMID 33961781, 34079125]; H2BC21 (BioGRID) [PMID 35271311]; H2BC26 (BioGRID) [PMID 33961781]; H2BC3 (BioGRID) [PMID 27248496]; H2BC4 (BioGRID) [PMID 33961781, 34079125]; H2BC6 (BioGRID) [PMID 33961781, 34079125]; H2BC7 (BioGRID) [PMID 33961781, 34079125]; H2BC8 (BioGRID) [PMID 33961781, 34079125]; H3-3A (BioGRID) [PMID 36089195]; H3-3B (BioGRID) [PMID 36089195]; H3C1 (BioGRID) [PMID 26527279, 36089195]; H3C10 (BioGRID) [PMID 26527279, 36089195]; H3C11 (BioGRID) [PMID 26527279, 36089195]; H3C12 (BioGRID) [PMID 26527279, 36089195]; H3C2 (BioGRID) [PMID 26527279, 36089195]; H3C3 (BioGRID) [PMID 26527279, 36089195]; H3C4 (BioGRID) [PMID 26527279, 36089195]; H3C6 (BioGRID) [PMID 26527279, 36089195]; H3C7 (BioGRID) [PMID 26527279, 36089195]; H3C8 (BioGRID) [PMID 26527279, 36089195]; H4C1 (BioGRID) [PMID 30804502]; H4C11 (BioGRID) [PMID 30804502]; H4C12 (BioGRID) [PMID 30804502].
ACTL6A interacts with H4C13 (BioGRID) [PMID 30804502]; H4C14 (BioGRID) [PMID 30804502]; H4C15 (BioGRID) [PMID 30804502]; H4C16 (BioGRID) [PMID 30804502]; H4C2 (BioGRID) [PMID 30804502]; H4C3 (BioGRID) [PMID 30804502]; H4C4 (BioGRID) [PMID 30804502]; H4C5 (BioGRID) [PMID 30804502]; H4C6 (BioGRID) [PMID 30804502]; H4C8 (BioGRID) [PMID 30804502]; H4C9 (BioGRID) [PMID 30804502]; HDAC1 (BioGRID) [PMID 35831314]; HDAC2 (IntAct/BioGRID) [PMID 23752268, 35831314]; HDGF (BioGRID) [PMID 21907836]; HDGFL2 (IntAct/BioGRID) [PMID 26186194, 28514442]; HDLBP (BioGRID) [PMID 26186194]; HECW2 (BioGRID) [PMID 24163370]; HIF1A (BioGRID) [PMID 27320910]; HINT1 (IntAct/BioGRID) [PMID 26186194, 28514442]; HMGA1 (BioGRID) [PMID 35271311]; HNRNPC (BioGRID) [PMID 35831314]; HSPA1A (BioGRID/HPRD) [PMID 12963728, 32687490]; HSPA1B (BioGRID/HPRD) [PMID 12963728, 32687490]; HSPA7 (BioGRID) [PMID 32687490]; HSPA8 (BioGRID) [PMID 32687490].
ACTL6A interacts with IKZF1 (BioGRID) [PMID 35583604]; IKZF3 (BioGRID) [PMID 35583604]; ING1 (BioGRID) [PMID 11784859, 35831314]; ING2 (BioGRID) [PMID 16387653]; ING3 (IntAct/BioGRID/HPRD) [PMID 12963728, 14966270, 15647280, 16230350, 16387653]; INO80 (IntAct/BioGRID) [PMID 18026119, 21303910]; INO80B (IntAct/BioGRID/HPRD) [PMID 16230350, 17721549]; INO80C (BioGRID/HPRD) [PMID 16230350, 17721549]; INO80D (IntAct/BioGRID/HPRD) [PMID 16230350, 17721549]; INO80E (IntAct/BioGRID/HPRD) [PMID 16230350, 17721549, 18922472, 21303910]; ITFG1 (BioGRID) [PMID 25437307]; JUN (IntAct) [PMID 25609649]; KAT2A (BioGRID) [PMID 11839798]; KAT5 (IntAct/BioGRID/HPRD) [PMID 10966108, 11839798, 12963728, 14966270, 15647280, 16230350 and 2 more]; KIF14 (BioGRID) [PMID 31586073]; KIF7 (IntAct/BioGRID) [PMID 26496610]; LBX1 (HPRD) [PMID 11078522, 12665591]; LEFTY2 (HPRD) [PMID 12665591]; LIN28A (IntAct) [PMID 34816099]; LRRK2 (IntAct) [PMID 31046837]; MAP2K2 (BioGRID) [PMID 26186194]; MAP3K8 (IntAct) [PMID 14743216]; MAU2 (BioGRID) [PMID 31010829]; MAX (BioGRID) [PMID 29028833]; MBD2 (BioGRID) [PMID 35831314].
ACTL6A interacts with MBD3 (BioGRID) [PMID 35831314]; MBTD1 (IntAct/BioGRID) [PMID 27153538, 35705031]; MCRS1 (IntAct/BioGRID/HPRD) [PMID 16230350, 17721549]; MEAF6 (IntAct/HPRD) [PMID 12963728, 14966270, 15647280, 16230350]; MED1 (HPRD) [PMID 11780067]; MED21 (HPRD) [PMID 11780067]; MEN1 (BioGRID) [PMID 35850772]; METAP2 (BioGRID) [PMID 26186194]; MLLT1 (BioGRID/HPRD) [PMID 12665591, 35831314]; MOB3C (BioGRID) [PMID 37536630]; MORF4L1 (IntAct/BioGRID/HPRD) [PMID 12963728, 14966270, 15647280, 16230350, 17573780, 35831314]; MORF4L2 (IntAct/BioGRID/HPRD) [PMID 12963728, 15647280, 16230350, 17573780, 35831314]; MOV10 (BioGRID) [PMID 22658674]; MRGBP (IntAct/BioGRID/HPRD) [PMID 12963728, 15647280, 16230350, 17573780]; MTA2 (BioGRID) [PMID 35831314]; MTDH (BioGRID) [PMID 26186194]; MYC (IntAct/BioGRID/HPRD) [PMID 11839798, 17314511, 25609649, 29467282, 30415952, 33541412 and 2 more]; MYCL (BioGRID) [PMID 29028833]; MYCN (BioGRID) [PMID 35013218]; NCL (BioGRID) [PMID 27049334]; NEK4 (IntAct/BioGRID) [PMID 25798074]; NFATC1 (BioGRID) [PMID 27637333]; NFATC2 (BioGRID) [PMID 27637333]; NFRKB (BioGRID/HPRD) [PMID 16230350, 17721549]; NR2C2 (BioGRID) [PMID 30463901].
ACTL6A interacts with NTRK1 (BioGRID) [PMID 25921289]; NUMA1 (BioGRID) [PMID 35271311]; NXF1 (BioGRID) [PMID 22658674]; OGT (BioGRID) [PMID 32994395]; PARP1 (BioGRID) [PMID 35271311]; PBRM1 (IntAct/BioGRID/HPRD) [PMID 11078522, 11780067, 15985610, 24981860, 35831314]; PDCL (BioGRID) [PMID 26186194]; PHF10 (IntAct/BioGRID) [PMID 24981860, 35271311, 35831314]; PLEKHA4 (BioGRID) [PMID 31091453]; POLR2A (HPRD) [PMID 9710619]; PRKDC (BioGRID) [PMID 35831314]; PRKN (BioGRID) [PMID 35509820]; PRMT1 (BioGRID) [PMID 34728620]; PRMT5 (BioGRID) [PMID 35831314]; PRNP (BioGRID) [PMID 36543142]; PRPF19 (BioGRID) [PMID 35831314]; PTEN (BioGRID) [PMID 31685992]; RAB14 (BioGRID) [PMID 26186194]; RAB1B (BioGRID) [PMID 26186194]; RAF1 (IntAct) [PMID 37045861]; RAMP2 (HPRD) [PMID 16230350]; RAP1BL (IntAct) [PMID 28514442]; RBBP4 (BioGRID) [PMID 35831314]; RBBP7 (BioGRID) [PMID 35831314]; RECQL4 (BioGRID) [PMID 29229926].
ACTL6A interacts with RELA (HPRD) [PMID 14743216]; RELB (IntAct/DIP/BioGRID) [PMID 14743216]; RIC8B (BioGRID) [PMID 26186194]; RNF8 (BioGRID) [PMID 35831895]; RPRD1B (IntAct/BioGRID) [PMID 26186194, 28514442, 33961781]; RUNX1 (BioGRID) [PMID 28533407]; RUVBL1 (IntAct/BioGRID/HPRD) [PMID 11839798, 12963728, 14966270, 15647280, 16230350, 17721549 and 6 more]; RUVBL2 (IntAct/BioGRID/HPRD) [PMID 12963728, 14966270, 15647280, 16230350, 17643375, 17721549 and 6 more]; SAP18 (BioGRID) [PMID 35831314]; SAP30 (BioGRID) [PMID 35831314]; SCARB2 (IntAct/BioGRID) [PMID 30833792]; SF1 (BioGRID) [PMID 26186194]; SF3A1 (BioGRID) [PMID 26186194]; SHMT2 (BioGRID) [PMID 22658674]; SIN3A (BioGRID) [PMID 35831314]; SIRT6 (BioGRID) [PMID 34244565]; SLC16A11 (IntAct) [PMID 28666119]; SLFN11 (BioGRID) [PMID 33863777]; SLX4 (BioGRID) [PMID 37071664]; SMAD1 (BioGRID) [PMID 27703004]; SMARCA2 (BioGRID/HPRD) [PMID 8895581, 11078522, 11839798, 12437990, 12837248, 14559996 and 6 more]; SMARCA4 (IntAct/BioGRID/HPRD) [PMID 8895581, 9845365, 11078522, 11734557, 11780067, 12837248 and 12 more]; SMARCAD1 (BioGRID) [PMID 21549307]; SMARCB1 (IntAct/BioGRID/HPRD) [PMID 8895581, 11078522, 11734557, 11780067, 12665591, 12837248 and 8 more]; SMARCC1 (IntAct/BioGRID/HPRD) [PMID 11078522, 11734557, 11780067, 12665591, 12837248, 21699904 and 6 more].
ACTL6A interacts with SMARCC2 (IntAct/BioGRID/HPRD) [PMID 11078522, 11734557, 11780067, 12665591, 12837248, 20305087 and 7 more]; SMARCD1 (IntAct/BioGRID/HPRD) [PMID 11078522, 11734557, 11780067, 12665591, 12837248, 20305087 and 5 more]; SMARCD2 (IntAct/BioGRID/HPRD) [PMID 11780067, 12665591, 24981860, 26344197, 35271311, 35831314]; SMARCD3 (IntAct/BioGRID) [PMID 18765789, 24981860, 26344197]; SMARCE1 (IntAct/BioGRID/HPRD) [PMID 9845365, 11078522, 11734557, 11780067, 12837248, 18809673 and 6 more]; SNIP1 (BioGRID) [PMID 35945219]; SNW1 (IntAct) [PMID 20467437]; SOX2 (BioGRID) [PMID 21532573]; SRCAP (IntAct/BioGRID/HPRD) [PMID 15647280, 16230350, 35831314]; SS18 (IntAct/BioGRID/HPRD) [PMID 11734557, 24981860, 26186194, 28514442, 33961781]; SS18L1 (BioGRID) [PMID 24981860]; SS18L2 (BioGRID) [PMID 33961781]; SSRP1 (BioGRID) [PMID 35271311]; SSX2 (BioGRID) [PMID 24981860, 26186194, 28514442, 33961781]; SSX2B (BioGRID) [PMID 24981860, 26186194, 28514442, 33961781]; SUPT16H (BioGRID/HPRD) [PMID 12837248, 35831314]; TAF1 (HPRD) [PMID 11780067]; TAF6 (BioGRID) [PMID 35831314]; TBL1XR1 (BioGRID) [PMID 26344197]; TCF4 (IntAct/BioGRID) [PMID 25609649]; TCP1 (IntAct/BioGRID) [PMID 26186194, 28514442, 33961781]; TFPT (BioGRID) [PMID 17721549]; TIPARP (BioGRID) [PMID 35439318]; TOP1 (BioGRID) [PMID 35271311]; TOP2B (BioGRID/HPRD) [PMID 12837248, 35831314].
ACTL6A interacts with TP53 (BioGRID) [PMID 17878219]; TRIM11 (BioGRID) [PMID 34767673]; TRIM29 (BioGRID) [PMID 26095369]; TRIM33 (IntAct) [PMID 20603019]; TRIM67 (BioGRID) [PMID 36215168]; TROAP (HPRD) [PMID 16230350]; TRRAP (IntAct/BioGRID/HPRD) [PMID 11839798, 12963728, 14966270, 15647280, 16230350, 22939629 and 2 more]; TSFM (BioGRID) [PMID 26186194]; TUBB (HPRD) [PMID 11780067]; UBC (BioGRID) [PMID 16196087]; UCHL5 (IntAct/BioGRID) [PMID 18922472, 22939629, 35831314]; USO1 (BioGRID) [PMID 26186194]; VAMP5 (IntAct/BioGRID) [PMID 30833792]; VDR (HPRD) [PMID 12837248]; VPS72 (IntAct/BioGRID/HPRD) [PMID 15647280, 16230350, 29028833, 35831314]; WDR76 (BioGRID) [PMID 31353912]; WWP2 (BioGRID) [PMID 31048545]; YAP1 (BioGRID) [PMID 25796446, 29725063]; YEATS4 (IntAct/BioGRID/HPRD) [PMID 12963728, 14966270, 15647280, 16230350, 26496610]; YIF1A (HPRD) [PMID 12963728]; YY1 (IntAct/BioGRID) [PMID 17721549, 18026119, 27705803, 35140242, 35271311, 35831314]; ZBTB7A (BioGRID) [PMID 26446488]; ZC3H18 (BioGRID) [PMID 29298432]; ZNHIT1 (IntAct/BioGRID/HPRD) [PMID 15647280, 16230350, 28561026, 33961781, 35831314]; ZRANB1 (BioGRID) [PMID 35944360].
ACTL6A interacts with ZRANB2 (IntAct/BioGRID) [PMID 26186194, 28514442].
ACTL6A is in a complex with ACTB (IntAct/CORUM) [PMID 9843504, 9845365, 10884406, 11073988, 11078522, 11509179 and 15 more]; ACTG1 (CORUM) [PMID 11078522]; ACTL6B (CORUM) [PMID 11078522]; ACTR5 (IntAct/CORUM) [PMID 14681455, 16230350, 20971067, 21303910, 23979016, 24792115 and 5 more]; ACTR6 (IntAct/CORUM) [PMID 14681455, 15647280, 16634648, 17101442, 25176633]; ACTR8 (IntAct/CORUM) [PMID 14681455, 16230350, 20971067, 21303910, 23979016, 24792115 and 5 more]; ARID1A (IntAct/CORUM) [PMID 8895581, 9843504, 9845365, 10884406, 10943845, 11073988 and 15 more]; ARID1B (IntAct/CORUM) [PMID 9843504, 9845365, 10884406, 11073988, 11078522, 11790558 and 7 more]; ARID2 (IntAct/CORUM) [PMID 8895581, 9843504, 9845365, 10884406, 11073988, 11078522 and 8 more]; ARID4B (CORUM) [PMID 11784859]; BAZ1B (CORUM) [PMID 12837248]; BCL7A (IntAct) [PMID 9843504, 9845365, 10884406, 11073988, 11790558, 12620226 and 7 more]; BCL7B (IntAct) [PMID 9843504, 9845365, 10884406, 11073988, 11790558, 12620226 and 7 more]; BCL7C (IntAct) [PMID 9843504, 9845365, 10884406, 11073988, 11790558, 12620226 and 7 more]; BICRA (IntAct) [PMID 9843504, 11790558, 12620226, 14681455, 23644491, 28408647 and 3 more]; BICRAL (IntAct) [PMID 9843504, 11790558, 12620226, 14681455, 23644491, 28408647 and 3 more]; BRCA1 (CORUM) [PMID 10943845]; BRD7 (IntAct/CORUM) [PMID 9843504, 9845365, 10884406, 11073988, 11790558, 12620226 and 5 more]; BRD8 (IntAct/CORUM) [PMID 12963728, 14681455, 14966270, 15647280, 16387653, 27153538]; BRD9 (IntAct) [PMID 9843504, 11790558, 12620226, 14681455, 23644491, 28408647 and 3 more]; CCNC (CORUM) [PMID 9710619]; CDK8 (CORUM) [PMID 9710619]; CHAF1A (CORUM) [PMID 12837248]; CHD4 (CORUM) [PMID 16217013]; DMAP1 (IntAct/CORUM) [PMID 12963728, 14681455, 14966270, 15647280, 16387653, 16634648 and 3 more].
ACTL6A is in a complex with DPF2 (IntAct/CORUM) [PMID 9843504, 9845365, 10884406, 11073988, 11790558, 12620226 and 5 more]; DPF3 (IntAct) [PMID 9843504, 9845365, 10884406, 11073988, 11790558, 12620226 and 5 more]; EAF2 (CORUM) [PMID 15647280]; EP400 (IntAct/CORUM) [PMID 11509179, 12963728, 14681455, 14966270, 15647280, 16387653 and 1 more]; EPC1 (IntAct/CORUM) [PMID 12963728, 14681455, 14966270, 15647280, 16387653, 27153538]; EPC2 (IntAct/CORUM) [PMID 12963728, 14681455, 14966270, 15647280, 16387653, 27153538]; GATAD2B (CORUM) [PMID 16217013]; H2AZ1 (CORUM) [PMID 15647280]; HDAC1 (CORUM) [PMID 11238380, 11784859, 16217013]; HDAC2 (CORUM) [PMID 11238380, 11784859, 14559996, 16217013]; HNRNPC (CORUM) [PMID 16217013]; ING1 (CORUM) [PMID 11784859]; ING3 (IntAct/CORUM) [PMID 12963728, 14681455, 14966270, 15647280, 16387653, 27153538]; INO80 (IntAct/CORUM) [PMID 14681455, 16230350, 20971067, 21303910, 23979016, 24792115 and 5 more]; INO80B (IntAct/CORUM) [PMID 14681455, 16230350, 20971067, 21303910, 23979016, 24792115 and 5 more]; INO80C (IntAct/CORUM) [PMID 14681455, 16230350, 20971067, 21303910, 23979016, 24792115 and 5 more]; INO80D (IntAct/CORUM) [PMID 14681455, 16230350, 20971067, 21303910, 23979016, 24792115 and 5 more]; INO80E (IntAct/CORUM) [PMID 14681455, 16230350, 20971067, 21303910, 23979016, 24792115 and 5 more]; KAT5 (IntAct/CORUM) [PMID 10966108, 12963728, 14681455, 14966270, 15647280, 16387653 and 1 more]; MBD2 (CORUM) [PMID 16217013]; MBD3 (CORUM) [PMID 16217013]; MBTD1 (IntAct) [PMID 12963728, 14681455, 14966270, 15647280, 27153538]; MCRS1 (IntAct/CORUM) [PMID 14681455, 16230350, 20971067, 21303910, 23979016, 24792115 and 5 more]; MEAF6 (IntAct/CORUM) [PMID 12963728, 14681455, 14966270, 15647280, 16387653, 27153538]; MED21 (CORUM) [PMID 9710619].
ACTL6A is in a complex with MLLT1 (CORUM) [PMID 12665591]; MORF4L1 (IntAct/CORUM) [PMID 12963728, 14681455, 14966270, 15647280, 16387653, 27153538]; MORF4L2 (IntAct/CORUM) [PMID 12963728, 14681455, 14966270, 15647280, 27153538]; MRGBP (IntAct/CORUM) [PMID 12963728, 14681455, 14966270, 15647280, 27153538]; MTA2 (CORUM) [PMID 16217013]; MYC (CORUM) [PMID 10882073, 11839798]; NFRKB (IntAct/CORUM) [PMID 14681455, 16230350, 20971067, 21303910, 23979016, 24792115 and 5 more]; PBRM1 (IntAct/CORUM) [PMID 8895581, 9843504, 9845365, 10884406, 11073988, 11078522 and 8 more]; PHF10 (IntAct/CORUM) [PMID 9843504, 9845365, 10884406, 11073988, 11790558, 12620226 and 6 more]; PRMT5 (CORUM) [PMID 11238380, 14559996, 21447565]; RBBP4 (CORUM) [PMID 11238380, 11784859, 16217013]; RBBP7 (CORUM) [PMID 11784859]; RUVBL1 (IntAct/CORUM) [PMID 10882073, 10966108, 11509179, 11839798, 12963728, 14681455 and 17 more]; RUVBL2 (IntAct/CORUM) [PMID 10882073, 10966108, 11509179, 11839798, 12963728, 14681455 and 17 more]; SAP18 (CORUM) [PMID 11784859]; SAP30 (CORUM) [PMID 11784859]; SIN3A (CORUM) [PMID 11238380, 11784859, 14559996]; SMARCA2 (IntAct/CORUM) [PMID 8895581, 9843504, 9845365, 10884406, 10943845, 11073988 and 16 more]; SMARCA4 (IntAct/CORUM) [PMID 8895581, 9843504, 9845365, 10884406, 10943845, 11073988 and 20 more]; SMARCB1 (IntAct/CORUM) [PMID 8895581, 9710619, 9843504, 9845365, 10884406, 10943845 and 18 more]; SMARCC1 (IntAct/CORUM) [PMID 8895581, 9710619, 9843504, 9845365, 10884406, 10943845 and 22 more]; SMARCC2 (IntAct/CORUM) [PMID 8895581, 9710619, 9843504, 9845365, 10884406, 10943845 and 19 more]; SMARCD1 (IntAct/CORUM) [PMID 8895581, 9710619, 9843504, 9845365, 10884406, 11073988 and 19 more]; SMARCD2 (IntAct/CORUM) [PMID 9843504, 9845365, 10884406, 10943845, 11073988, 11238380 and 11 more]; SMARCD3 (IntAct/CORUM) [PMID 9843504, 9845365, 10884406, 11073988, 11238380, 11790558 and 6 more].
ACTL6A is in a complex with SMARCE1 (IntAct/CORUM) [PMID 8895581, 9710619, 9843504, 9845365, 10884406, 10943845 and 17 more]; SRCAP (IntAct/CORUM) [PMID 14681455, 14966270, 15647280, 16634648, 17101442, 25176633]; SS18 (IntAct) [PMID 9843504, 11790558, 12620226, 14681455, 23644491, 28408647 and 3 more]; SUPT16H (CORUM) [PMID 12837248]; TCF3 (CORUM) [PMID 16230350]; TFPT (IntAct) [PMID 14681455, 20971067, 21303910, 23979016, 24792115, 25016522 and 4 more]; TOP2B (CORUM) [PMID 12837248]; TRRAP (IntAct/CORUM) [PMID 10882073, 10966108, 11509179, 11839798, 12963728, 14681455 and 4 more]; UCHL5 (IntAct) [PMID 14681455, 20971067, 21303910, 23979016, 24792115, 25016522 and 4 more]; VDR (CORUM) [PMID 12837248]; VPS72 (IntAct/CORUM) [PMID 12963728, 14681455, 14966270, 15647280, 16634648, 17101442 and 2 more]; YEATS4 (IntAct/CORUM) [PMID 12963728, 14681455, 14966270, 15647280, 16387653, 16634648 and 3 more]; YY1 (IntAct) [PMID 14681455, 20971067, 21303910, 23979016, 24792115, 25016522 and 4 more]; ZNHIT1 (IntAct/CORUM) [PMID 14681455, 15647280, 16634648, 17101442, 25176633].